# Retinal Dystrophy with or without Macular Staphyloma

Organism: Rattus norvegicus
Source: Rat Genome Database disease ontology annotations
Evidence codes: ISO sequence orthology

Genes annotated directly (1):
- Cfap410 (cilia and flagella associated protein 410): ISO from OMIM; ISO from ClinVar PMID:17576681

Identifier: DOID:9007941
Synonyms: RDMS; retinal dystrophy with macular staphyloma
Parent terms: is a fundus dystrophy
